# double-strand break repair

Organism: Candida albicans SC5314
Source: Gene Ontology annotations
Aspect: biological process
Evidence codes: IBA biological aspect of ancestor; IEA electronic annotation

The repair of double-strand breaks in DNA via homologous and nonhomologous mechanisms to reform a continuous DNA helix.

Genes annotated directly (4):
- CAALFM_C700590WA (uncharacterized protein): acts upstream of or within, IEA
- CAALFM_C600540WA (uncharacterized protein): acts upstream of or within, IEA
- MRE11 (MRX complex nuclease subunit): acts upstream of or within, IEA
- RAD50 (MRX complex DNA-binding subunit): acts upstream of or within, IEA | involved in, IBA

Genes annotated directly: involved in, IBA (5):
ARP8, CAALFM_C600770CA, ESC4, ISC1, TEL1

Further genes annotated to more specific terms (48):
- CAALFM_C102390WA (DNA cross-link repair protein PSO2)
- CAALFM_C103270WA (putative peptide hydrolase)
- CAALFM_C106120CA (uncharacterized protein)
- CAALFM_C107980CA (uncharacterized protein)
- CAALFM_C112830CA (uncharacterized protein)
- CAALFM_C202290CA (polynucleotide 3'-phosphatase)
- CAALFM_C400460CA (translocase)
- CAALFM_C407220CA (cohesin-loading factor complex subunit)
- CAALFM_C500230CA (endonuclease)
- CAALFM_C504790CA (uncharacterized protein)
- CAALFM_CR03340CA (uncharacterized protein)
- CAS1 (ATP-dependent DNA helicase)
- CDC45 (DNA replication initiation factor)
- CDC46 (MCM DNA helicase complex subunit)
- CDC47 (DNA replication licensing factor MCM7)
- CDC54 (MCM DNA helicase complex subunit)
- DLH1 (recombinase)
- EXO1 (Rad2 family nuclease)
- FUN30
- LIG4 (DNA ligase (ATP))
- MCD1 (kleisin alpha)
- MCM2 (MCM DNA helicase complex subunit)
- MCM3 (MCM DNA helicase complex subunit)
- MCM6 (MCM DNA helicase complex subunit)
- MEC3 (Mec3p)
- MMS21 (SUMO ligase)
- MPH1 (3'-5' DNA helicase)
- PPH3 (phosphoprotein phosphatase PP4 catalytic subunit)
- PSF2 (DNA replication protein)
- PSO2 (Pso2p)
- RAD1 (ssDNA endodeoxyribonuclease)
- RAD10 (Rad10p)
- RAD51 (recombinase)
- RAD52 (recombinase)
- RAD54 (DNA-dependent ATPase)
- RAD57 (putative DNA-dependent ATPase)
- RAD59 (Rad59p)
- RDH54 (DNA-dependent ATPase)
- REV3 (Rev3p)
- RFA1 (replication factor A subunit protein)
- RFA2 (Rfa2p)
- SEM1
- SGS1 (ATP-dependent DNA helicase)
- SLD5 (DNA replication protein)
- SMC5 (DNA repair ATPase)
- SMC6 (DNA repair protein)
- SPO11 (Spo11p)
- YKU80 (ATP-dependent DNA helicase)

Identifier: GO:0006302
Parent terms: is a DNA repair
Child terms with annotated genes: double-strand break repair via homologous recombination (38); DNA double-strand break processing (5); double-strand break repair via nonhomologous end joining (8); double-strand break repair via single-strand annealing (5); mitochondrial double-strand break repair (1); double-strand break repair involved in meiotic recombination (3)
